Organism: Mus musculus
Source: miEAA, GO Annotations indirect mature

microRNAs (2):
- mmu-miR-26b-5p
- mmu-miR-449a-5p

microRNA set: forebrain neuroblast division (GO:0021873)
